# complement component 5 deficiency

Organism: Danio rerio
Source: Alliance of Genome Resources disease annotations
Evidence codes: IEA electronic annotation

A complement deficiency that is characterized by susceptibility to recurrent bacterial infections especially to infections of enveloped organisms, and has material basis in mutation in the complement component 5 (C5) gene on chromosome 9q33.2 that encodes the fifth component of complenent, a part of the innate immune system.

Associated genes (1):
- c5 (complement C5): implicated via orthology, IEA based on C5 (Hsa)

Identifier: DOID:8158
Synonyms: C5D; C5 deficiency; dysfunction of the fifth component of complement (C5); Leiner disease
Parent terms: is a complement deficiency
